Structure: ASJL
Species: Caenorhabditis elegans
Database: WormBase anatomy annotations
Description: one member of Amphid neurons, single ciliated endings, probably chemo-sensory; project into ring via commissure from ventral ganglion, make diverse synaptic connections in ring neuropil
Identifier: WBbt:0003886
Parent terms: is a lateral ganglion left neuron; is a ASJ; is a head neuron; is a embryonic cell; part of amphid left sensillum
Child terms with annotated genes: amphid process (5)

Genes expressed here (93):
- ins-4 (putative insulin-like peptide beta-type 1): WBPaper00035424; WBPaper00042400; WBPaper00045617
- qui-1 (Protein qui-1): uncertain, WBPaper00062520
- ceh-57 (Homeobox domain-containing protein): WBPaper00060123 | enriched, WBPaper00061340
- ssu-1 (Sulfotransferase ssu-1): WBPaper00028488; WBPaper00046530 | enriched, WBPaper00061340
- ins-6 (putative insulin-like peptide beta-type 5): WBPaper00038179; WBPaper00066192
- ift-81 (Intraflagellar transport protein 81 homolog): WBPaper00030726 | enriched, WBPaper00061340
- gpc-1 (Guanine nucleotide-binding protein subunit gamma): WBPaper00005150; WBPaper00060815 | enriched, WBPaper00061340
- odr-8 (Ufm1-specific protease): WBPaper00044965
- gpa-1 (Guanine nucleotide-binding protein alpha-1 subunit): WBPaper00003465; WBPaper00060815 | enriched, WBPaper00061340
- sra-39 (Serpentine receptor class alpha-39): WBPaper00024667
- ins-32 (INSulin related): WBPaper00035424
- gpa-10 (Guanine nucleotide-binding protein alpha-10 subunit): WBPaper00003465
- dyf-11 (TRAF3-interacting protein 1): WBPaper00024994
- tax-4 (Cyclic nucleotide-gated channel): WBPaper00002585 | enriched, WBPaper00061340
- rgs-3 (RGS domain-containing protein;Regulator of G-protein signaling rgs-3): WBPaper00028963 | enriched, WBPaper00061340
- flp-21 (GLGPRPLRF-amide): WBPaper00033058; WBPaper00050713
- osm-3 (Osmotic avoidance abnormal protein 3): WBPaper00002154
- memo-1 (Protein MEMO1;Protein memo-1 homolog): WBPaper00050656
- selt-1.1 (Thioredoxin reductase-like selenoprotein T homolog selt-1.1): WBPaper00051003
- gpa-3 (Guanine nucleotide-binding protein alpha-3 subunit): WBPaper00002707; WBPaper00060815
- npr-15 (Neuropeptide receptor 15): WBPaper00040457
- tbb-4 (Tubulin beta-4 chain): WBPaper00036195
- daf-11 (Receptor-type guanylate cyclase daf-11;guanylate cyclase): WBPaper00003992; WBPaper00059441 | enriched, WBPaper00061340
- lin-29 (C2H2-type domain-containing protein;Zinc finger transcription factor lin-29): WBPaper00055982
- cng-2 (Cyclic nucleotide-binding domain-containing protein): WBPaper00043992 | enriched, WBPaper00061340
- arrd-4 (Arrestin C-terminal-like domain-containing protein): WBPaper00060815; WBPaper00024994 | enriched, WBPaper00061340
- osm-6 (Intraflagellar transport protein 52 C-terminal domain-containing protein): WBPaper00002980 | enriched, WBPaper00061340
- ttx-7 (Inositol monophosphatase ttx-7): WBPaper00028886
- gpa-9 (Guanine nucleotide-binding protein alpha-9 subunit): WBPaper00003465
- lin-41 (Protein lin-41): WBPaper00061922
- clc-6 (Clc-like protein): WBPaper00024994
- srm-6 (G_PROTEIN_RECEP_F1_2 domain-containing protein;Serpentine Receptor, class M): WBPaper00053510 | enriched, WBPaper00061340
- amx-1 (Lysine-specific histone demethylase 1B homolog): WBPaper00050558
- sri-39 (Serpentine Receptor, class I): uncertain, WBPaper00053510
- gcy-12 (Receptor-type guanylate cyclase gcy-12): WBPaper00048635
- ins-39 (INSulin related): WBPaper00066807
- kin-29 (Serine/threonine-protein kinase kin-29): WBPaper00005098
- ins-9 (INSulin related): WBPaper00004623
- efn-2 (Ephrin RBD domain-containing protein): WBPaper00044067
- egl-43 (Zinc finger protein egl-43): WBPaper00003422
- unc-17 (Vesicular acetylcholine transporter unc-17): WBPaper00049020
- add-1 (Adducin-related protein 1;Class II aldolase/adducin N-terminal domain-containing protein): WBPaper00040733
- daf-25 (Dauer abnormal formation protein 25): WBPaper00037836
- arrd-17 (Arrestin domain-containing protein 17): WBPaper00040739
- wrk-1 (Ig-like domain-containing protein): WBPaper00033047
- mapk-15 (Mitogen-activated protein kinase 15): WBPaper00051560 | enriched, WBPaper00061340
- tax-2 (Cyclic nucleotide-binding domain-containing protein): WBPaper00002584 | enriched, WBPaper00061340
- ceh-9 (Homeobox protein ceh-9): WBPaper00060123; WBPaper00060815
- gcy-27 (Receptor-type guanylate cyclase gcy-27): WBPaper00027174; WBPaper00060815 | enriched, WBPaper00061340
- arr-1 (Beta-arrestin arr-1): WBPaper00025173
- nhr-67 (Nuclear hormone receptor family member nhr-67): WBPaper00035106 | enriched, WBPaper00061340
- npr-5 (G-protein coupled receptors family 1 profile domain-containing protein): WBPaper00033064 | enriched, WBPaper00061340
- tub-1 (Tubby protein homolog 1): WBPaper00026699
- gon-1 (A disintegrin and metalloproteinase with thrombospondin motifs gon-1;Peptidase M12B domain-containing protein): WBPaper00048391
- srab-20 (Serpentine Receptor, class AB (Class A-like)): WBPaper00060815
- dyf-3 (Clusterin-associated protein 1 homolog): WBPaper00024960 | enriched, WBPaper00061340
- cank-26 (Cilia- and flagella-associated protein 157): WBPaper00024994
- ins-1 (Insulin-like peptide INSL5): WBPaper00004623; WBPaper00028460; WBPaper00028757; 1 more
- osm-9 (Ion transport domain-containing protein): WBPaper00002930
- gpa-14 (Guanine nucleotide-binding protein alpha-14 subunit): WBPaper00003465 | enriched, WBPaper00061340
- sptf-1 (Specificity protein transcription factor 1): WBPaper00046530 | enriched, WBPaper00061340
- ceh-13 (Homeobox protein ceh-13): WBPaper00041920
- sre-1 (Serpentine receptor class epsilon-1): WBPaper00002314
- clhm-1 (Calcium homeostasis modulator protein): WBPaper00043972
- che-3 (Cytoplasmic dynein 2 heavy chain 1): WBPaper00004136 | enriched, WBPaper00061340
- pdfr-1 (Calcitonin receptor-like protein 1): WBPaper00054889
- peli-1 (Protein pellino): WBPaper00040183
- ncam-1 (NCAM (neural cell adhesion molecule) homolog): WBPaper00033047
- C39D10.5 ('chromo' domain containing protein): WBPaper00035424 | enriched, WBPaper00061340
- mks-5 (Protein fantom): WBPaper00039789 | enriched, WBPaper00061340
- lgc-41 (Ligand-Gated ion Channel): WBPaper00064696
- nlp-3 (Neuropeptide-Like Protein): WBPaper00004975; WBPaper00056096
- dpy-14 (Nematode cuticle collagen N-terminal domain-containing protein): WBPaper00027121
- cho-1 (High-affinity choline transporter 1): WBPaper00049020
- sre-27 (Serpentine receptor class epsilon-27): uncertain, WBPaper00053510
- dyf-2 (WD repeat-containing protein dyf-2): WBPaper00028470
- nssp-62 (Neuropeptide-Like Protein): WBPaper00035424
- daf-7 (Dauer larva development regulatory growth factor daf-7): WBPaper00050676; WBPaper00050682
- daf-28 (uncharacterized protein): WBPaper00005807; WBPaper00043885; WBPaper00045617
- trx-1 (Thioredoxin-1): WBPaper00026991; WBPaper00046530; WBPaper00056530 | enriched, WBPaper00061340
- unc-103 (Cyclic nucleotide-binding domain-containing protein;Potassium voltage-gated channel unc-103): WBPaper00005799
- srh-28 (Serpentine Receptor, class H): WBPaper00053510 | enriched, WBPaper00061340
- sra-12 (Serpentine receptor class alpha-12): WBPaper00060815
- srh-10 (Serpentine Receptor, class H): WBPaper00045214
- tbx-2 (T-box protein 2): WBPaper00006381
- srh-56 (Serpentine Receptor, class H): WBPaper00059584
- ins-3 (putative insulin-like peptide beta-type 3): WBPaper00035424; WBPaper00045617
- EGAP5.1 (Neuropeptide-Like Protein): WBPaper00035424
- srh-240 (Serpentine Receptor, class H): uncertain, WBPaper00053510
- age-1 (Phosphatidylinositol 3-kinase age-1): WBPaper00041188
- pnc-1 (nicotinamidase): WBPaper00045161 | enriched, WBPaper00061340
- odr-4 (Odorant response abnormal protein 4): WBPaper00003063; WBPaper00044965 | enriched, WBPaper00061340
- cog-1 (Homeobox domain-containing protein): WBPaper00005610; WBPaper00060123

Genes expressed here: WBPaper00024994 | enriched, WBPaper00061340 (8):
- C33A12.4 (TFIP11)
- jbts-14 (Transmembrane protein 237 homolog)
- K07C11.10 (BBSome-interacting protein 1)
- maph-9 (Protein maph-9)
- nphp-1 (Nephrocystin-1-like protein)
- nphp-4 (uncharacterized protein)
- R102.2 (DUF4440 domain-containing protein)
- Y55D5A.1 (Mediator complex subunit 8)

Genes expressed here: WBPaper00053510 (30):
- sra-13 (Serpentine receptor class alpha-13)
- sra-14 (G protein-coupled receptor)
- srab-13 (Serpentine Receptor, class AB (Class A-like))
- srab-8 (Serpentine Receptor, class AB (Class A-like))
- srab-9 (Serpentine Receptor, class AB (Class A-like))
- srb-17 (Serpentine receptor class beta-17)
- srbc-7 (Serpentine Receptor, class BC (Class B-like))
- sre-43 (Serpentine Receptor, class E (Epsilon))
- srg-14 (Serpentine receptor class gamma-14)
- srg-31 (Serpentine receptor class gamma-31)
- srh-100 (Serpentine Receptor, class H)
- srh-11 (Serpentine Receptor, class H)
- srh-127 (Serpentine Receptor, class H)
- srh-201 (Serpentine Receptor, class H)
- srh-62 (Serpentine Receptor, class H)
- sri-26 (Serpentine Receptor, class I)
- srj-4 (Serpentine Receptor, class J)
- srm-1 (Serpentine Receptor, class M)
- srm-2 (Serpentine Receptor, class T)
- srt-20 (Serpentine Receptor, class T)
- sru-12 (Serpentine Receptor, class U)
- sru-30 (Serpentine Receptor, class U)
- sru-48 (Serpentine Receptor, class T)
- srv-12 (G_PROTEIN_RECEP_F1_2 domain-containing protein)
- srv-21 (G-protein coupled receptors family 1 profile domain-containing protein)
- srv-5 (Serpentine receptor class gamma)
- srx-14 (7TM GPCR serpentine receptor class x (Srx) domain-containing protein)
- srx-44 (7TM GPCR serpentine receptor class x (Srx) domain-containing protein)
- srz-24 (Serpentine Receptor, class Z)
- str-102 (Serpentine receptor class r-10)

Genes expressed here: WBPaper00060123 (17):
ceh-100, ceh-21, ceh-30, ceh-38, ceh-39, ceh-41, ceh-43, ceh-44, ceh-48, ceh-58, ceh-74, ceh-79, ceh-82, ceh-88, ceh-89, nsy-7, zfh-2

Genes expressed here: enriched, WBPaper00061340 (264):
inpp-1, del-2, ZK792.7, ZK682.7, hlh-10, M02D8.7, F48E3.9, C43H6.6, ilcr-1, srw-91, W09H1.1, ZK994.6, fbxa-115, nhr-6, rab-28, T21B4.15, Y53G8AM.4, ZK121.2, arl-13, H10D18.1, srp-6, grd-12, R11D1.2, dct-14, T03F6.7,
ser-3, srh-268, C26G2.2, rpi-1, B0294.1, ccep-290, C06E2.1, gldi-10, Y66D12A.30, C05E11.3, C50E3.7, C44B11.1, ceph-41, F44G4.7, C03C10.5, M151.7, C35D10.12, nlp-80, F49E8.6, fbxc-17, del-3, ZK856.14, bbs-9, zig-8, F59B10.2,
osm-1, rdl-1, bbs-1, ZK813.5, W07G1.1, Y47G6A.32, che-13, mks-6, npr-37, bbs-8, tatn-1, srx-86, tkr-3, osm-5, F09E5.12, wdr-31, T26H8.5, par-5, irld-2, Y53G8AL.1, R01H2.8, F23D12.1, F49D11.2, F29A7.4, sipa-1,
prhg-1, dyf-6, xbx-4, fbxc-15, tmem-145, glb-2, Y57G11B.6, F55A4.3, B0024.15, ZK418.10, Y17D7B.10, dylt-2, fbxb-17, nhr-277, srh-137, ifta-2, ift-20, srr-4, F08C6.5, ptb-1, gasr-8, C14E2.4, F58B4.6, F01E11.3, fbxc-20,
ttc-39B, F47G4.5, T19D12.6, irld-12, cyp-33C8, ZC13.2, Y102A11A.9, F38G1.3, tmem-107, cfap-20, C54C6.4, xbx-3, F46H5.5, fbxc-53, str-89, glb-12, mksr-1, dyf-19, fbxa-24, Y102A11A.2, xbx-1, bbs-4, nekl-4, nhr-37, tmem-17,
str-180, cdkl-1, F49C5.7, T13C2.7, sbt-1, pghm-1, F20G2.6, F09C6.16, ift-74, E04F6.10, F19G12.3, T02G5.3, T02G6.5, F38B7.10, H03A11.2, irld-37, slc-17.4, C35E7.2, nhr-213, zchc-1A, dmd-5, C17E4.1, bbs-5, osm-12, odr-1,
E02A10.3, mksr-2, H11E01.3, lgc-20, Y75B8A.34, sod-5, famh-161, daf-10, B0416.3, C35E7.11, K09E9.7, gpa-18, ZC132.11, F49E12.8, srw-1, R05D7.3, che-2, dyf-13, mks-1, F59G1.4, srw-33, R10F2.4, H04M03.12, klp-13, sri-47,
srg-17, R02F11.2, gpa-11, srg-51, wdr-60, C30H6.12, str-178, melo-1, W05B10.6, fbxb-114, K09E9.1, nhr-258, ins-30, irld-21, kvs-4, C14E2.7, cat-6, ifta-1, srw-10, nhr-166, wdr-54, che-11, sri-48, F27E5.5, mks-2,
F40E12.1, ZC132.3, R07E5.17, irld-47, T05G5.5, dmd-6, ntr-1, M163.5, nekl-1, hsp-16.41, pps-1, dyf-5, aqp-12, C14E2.5, irld-34, tctn-1, rars-2, dyf-1, F02D8.9, C18D11.7, T06G6.3, Y22D7AL.16, uba-1, F14D7.12, B0222.1,
K03H6.5, K08C7.4, nhr-15, srx-84, W10G6.6, cah-1, dct-16, nssp-51, hsp-16.21, F35C11.4, C17E4.19, F13H8.6, nhr-51, C54G6.2, Y26G10.4, C48B4.3, gst-39, F53G12.4, anoh-1, M117.1, fbxb-115, bbs-2, T04A8.18, tmem-231, tat-6,
nssp-57, str-48, arl-3, mks-3, K06A4.2, F58F9.1, T02D1.4, hot-3, srh-217, T24E12.6, srh-214, ift-139, K11C4.2, Y54E2A.8

Further genes annotated to more specific terms (4):
arrd-6, hda-4, pam-1, pkc-2
